Organism: Homo sapiens
Source: ChEA3 tissue library, urinary
Content: genes co-expressed with the factor in samples of this tissue

Co-expressed genes (300):
ZNF461, CEP83, DCLRE1C, MGA, ZNF81, THADA, ZFP30, ZNF507, TAS2R14, MON2, PTCD3, ZNF780B, ZSCAN23, ZNF540, MCM9, ZNF417, ZFP14, ZNF223, ZNF234, ZNF451, DOP1A, TAS2R30, ZFYVE26, ZNF207, ZNF776,
ALMS1, ZNF460, ZNF224, TAF1D, SPICE1, ZNF586, TAS2R13, REV3L, SMG1, RP11-210K20.6, HACE1, ZBTB37, ZFX, SMG1P3, HELZ, ZNF225, OMG, TUBGCP5, NHLRC2, HNRNPRP1, ANGEL2, RPL31P58, ZNF546, ZNF8-ERVK3-1, BIRC6,
SHPRH, RBM41, INTS6, RAD51B, TAS2R64P, ZNF782, ZNF107, FANCM, PRR14L, TAS2R15P, CPLANE1, UBN2, ZNF260, ZNF566, ZNF543, VPS8, ZNF551, ZNF587B, USP34, CTD-2566J3.2, BPTF, RP11-474L11.5, ZNF708, RUFY2, ZNF790,
USP45, CTD-2553L13.7, ZNF780A, HEATR5B, NF1, ARL17B, ZNF559, RP11-75A9.3, ZNF559-ZNF177, FCF1P5, CEP295, ZNF284, ZNF772, ZNF484, ATR, S100PBP, RBAK, ZNF283, RP11-124L9.1, ATG2B, PROX2, PHF20L1, TOGARAM1, CEP350, RIF1,
TAS2R19, ZNF678, MYSM1, ZMYM2, TMEM161B, GPR22, ZNF510, RP4-814D15.1, TENT2, RNF169, ATM, ZNF45, AFG2A, ALG10B, SLF2, MMS22L, ZNF221, GDAP2, ICE2, ERCC6, ZNF572, CEP192, VPS50, RELCH, ANAPC4,
HUS1, RP11-477E3.2, ZNF37BP, ZNF846, RBM15, WDR33, N4BP2L2, PPARGC1B, CLDN20, USP15, PIAS2, RP11-578F21.1, ZNF264, GPATCH2L, LRRC37A3, NAA25, PTBP2, RP11-114M5.1, AQR, GDPD1, SMG1P1, KDM5A, DMTF1, RICTOR, TUT4,
PGAP1, FSBP, ZNF594, ATAD2B, AC002543.2, TAS2R43, PANK3, RBM22P4, ZFYVE16, ZNF268, ZSCAN29, RP11-5N19.3, ZNF254, ZNF568, EP400P1, TASOR2, RBM12B, ZNF227, PUS7L, ZNF529, SYDE2, INVS, ZNF252P, RP11-210N13.1, SRP72P2,
YTHDC2, DENND4A, FARP2, ZFAND4, AC010522.1, ZNF680, NUFIP2, RP11-288K12.1, ZNF544, RP11-631M21.7, DICER1, IFT80, SMCHD1, ZNF561, TRIM13, PCNX1, ZNF121, CLASP2, VPS13B, PBRM1, WDR27, ZNF112, AC004980.7, NAPB, RP3-472M2.2,
ZNF814, UBE3D, PIK3C3, RP11-420K10.1, LINS1, ZNF799, LCOR, ZNF736, PTCD2, UBR1, XPO4, RC3H1, ZNF75D, SUPT20H, UBR2, ARHGAP11B, GEN1, MBD5, ZNF570, MED23, RAPGEF6, ZNF100, TAS2R31, CCDC144BP, SCAF11,
RP11-491H9.3, MRE11, ZNF8, KRR1P1, FAM106A, PSMD10P1, SENP6, TAS2R50, RP5-874C20.8, NSD1, ZNF407, TYRO3P, DCP2, TASOR, ZNF619, ARID2, PHIP, COQ10BP2, RP11-160A9.3, LRP2BP, ZNF226, MTCO1P19, CEP57L1, TAS2R20, ZNF292,
ZNG1F, ZNF230, GK5, TAS2R63P, OGT, RLIM, EIF4A2, NKTR, GTPBP10, ZNF562, TAS2R46, KANSL1, TIGD1, ANAPC5, MDN1, LATS1, ATF7IP, G2E3, RP11-673D15.8, POLR1A, USP37, MLH3, NAA16, OXNAD1, TBC1D32,
FDXACB1, INTS8, MTX3, CCP110, AP004290.1, CEP44, CTD-2560C21.1, KMT2C, ZSCAN20, SFT2D2, SLC2A3P4, CTDSPL2, POU2F1, AP004289.1, ZNF37A, DDX18P5, C17orf78, CHD6, CRLF3, FSD2, ZNF17, ZNF250, SLX4IP, DST, ZNF607

Transcription factor: ZNF235 (zinc finger protein 235)
